Organism: Rattus norvegicus
Source: Gene Ontology annotations
Aspect: biological process
Evidence codes: ISO sequence orthology

Genes annotated directly (2):
- Klhl40 (kelch-like family member 40): acts upstream of or within, ISO | involved in, ISO
- Six4 (SIX homeobox 4): involved in, ISO

Genes annotated directly: acts upstream of or within, ISO (6):
Fkrp, Fktn, Col6a1, B4galnt2, Ppif, Large1

GO term: skeletal muscle fiber differentiation
The process in which a relatively unspecialized cell acquires specialized features of a skeletal muscle fiber cell. Skeletal muscle fiber differentiation starts with myoblast fusion and the appearance of specific cell markers (this is the cell development step). Then individual skeletal muscle fibers fuse to form bigger myotubes and start to contract.
Identifier: GO:0098528
Parent terms: is a myotube differentiation; is a skeletal muscle cell differentiation
